Organism: Canis lupus familiaris
Source: Gene Ontology annotations
Aspect: molecular function
Evidence codes: IEA electronic annotation

Genes annotated directly (3):
- NUBP1 (NUBP iron-sulfur cluster assembly factor 1, cytosolic): enables, IEA
- NUBP2 (NUBP iron-sulfur cluster assembly factor 2, cytosolic): enables, IEA
- NUBPL (NUBP iron-sulfur cluster assembly factor, mitochondrial): enables, IEA

GO term: ATP-dependent FeS chaperone activity
Binding to and delivering metal ions to a target protein, driven by ATP hydrolysis.
Identifier: GO:0140663
Synonyms: ATP-dependent FeS carrier activity
Parent terms: is a metallochaperone activity; is a ATP-dependent activity
